# L-histidine transmembrane transporter activity

Organism: Candida dubliniensis CD36
Source: Gene Ontology annotations
Aspect: molecular function
Evidence codes: IEA electronic annotation

Enables the transfer of L-histidine from one side of a membrane to the other. L-histidine is 2-amino-3-(1H-imidazol-4-yl)propanoic acid.

Genes annotated directly (2):
- CD36_64604 (aspartate/glutamate transporter): enables, IEA
- AVT4 (Avt4p): enables, IEA

Identifier: GO:0005290
Parent terms: is a aromatic amino acid transmembrane transporter activity; is a basic amino acid transmembrane transporter activity; is a L-amino acid transmembrane transporter activity; is a azole transmembrane transporter activity
